Organism: Macaca mulatta
Source: Gene Ontology annotations
Aspect: biological process
Evidence codes: IEA electronic annotation

Genes annotated directly (2):
- BMP4 (bone morphogenetic protein 4): involved in, IEA
- NOTCH2 (notch receptor 2): involved in, IEA

Further genes annotated to more specific terms (3):
PDGFRA, PDGFRB, TCF21

GO term: glomerular capillary formation
The process that gives rise to a glomerular capillary. This process pertains to the initial formation of a structure from unspecified parts.
Identifier: GO:0072104
Parent terms: is a angiogenesis; part of glomerulus vasculature morphogenesis
Child terms with annotated genes: metanephric glomerular capillary formation (3)
